GO term: guanine nucleotide transmembrane transporter activity
Species: Arabidopsis thaliana
Database: Gene Ontology annotations
Description: Enables the transfer of guanine nucleotides (GMP, GDP, and GTP) from one side of a membrane to the other.
Identifier: GO:0001409
Parent terms: is a purine nucleotide transmembrane transporter activity
Aspect: molecular function
Evidence codes: IMP mutant phenotype

Genes annotated directly (1):
- AZG2 (Xanthine/uracil permease family protein): enables, IMP PMID:19121308
